# folic acid-containing compound biosynthetic process

Organism: Drosophila melanogaster
Source: Gene Ontology annotations
Aspect: biological process
Evidence codes: IBA biological aspect of ancestor; IEA electronic annotation; ISS sequence or structural similarity

The chemical reactions and pathways resulting in the formation of folic acid and its derivatives.

Genes annotated directly (3):
- Mthfs (Methenyltetrahydrofolate synthetase): involved in, ISS; IBA
- Fpgs1 (Folylpolyglutamate synthase 1): involved in, IEA
- Fpgs2 (Folylpolyglutamate synthase 2): involved in, IEA

Further genes annotated to more specific terms (6):
Dhfr, CG7560, Pu, Shmt, pug, Nmdmc

Identifier: GO:0009396
Synonyms: folate and derivative biosynthesis; folate and derivative biosynthetic process; folate-containing compound biosynthesis; folate-containing compound biosynthetic process; folic acid and derivative biosynthesis; folic acid and derivative biosynthetic process
Parent terms: is a folic acid-containing compound metabolic process; is a modified amino acid biosynthetic process; is a pteridine-containing compound biosynthetic process
Child terms with annotated genes: tetrahydrofolate biosynthetic process (7); tetrahydrofolylpolyglutamate biosynthetic process (2)
